Disease: Microvascular Angina
Species: Homo sapiens
Database: Rat Genome Database disease ontology annotations
Description: ANGINA PECTORIS or angina-like chest pain with a normal coronary arteriogram and positive EXERCISE TEST. The cause of the syndrome is unknown. While its recognition is of clinical importance, its prognosis is excellent. (Braunwald, Heart Disease, 4th ed, p1346; Jablonski Dictionary of Syndromes & Eponymic Diseases, 2d ed). It is different from METABOLIC SYNDROME X, a syndrome characterized by INSULIN RESISTANCE and HYPERINSULINEMIA, that has increased risk for cardiovascular disease.
Identifier: DOID:9008887
Synonyms: Angina Pectoris with Normal Coronary Arteriogram; Angina Syndrome X; Angina X Syndromes; Cardiac Syndrome X
Parent terms: is a Angina Pectoris
Evidence codes: EXP inferred from experiment; IAGP association of genotype and phenotype; IEP expression pattern

Genes annotated directly (4):
- BDKRB2 (bradykinin receptor B2): IEP PMID:17852785
- TNFRSF11B (TNF receptor superfamily member 11b): IEP PMID:15648548
- BDKRB1 (bradykinin receptor B1): IEP PMID:17852785
- MTHFR (methylenetetrahydrofolate reductase): EXP from CTD PMID:17491230; IAGP PMID:17491230
